Organism: Homo sapiens
Source: Harmonizome dataset GO Molecular Function Annotations 2025
Set type: molecular function
Association: gene-molecular function associations from curated gene annotations
Measurement: association by literature curation

Genes (14):
NEBL, TMOD3, TNNT2, TNNT1, TNNT3, LMOD2, PYCARD, TMOD2, LMOD1, TMOD4, S100A6, CALD1, LMOD3, TMOD1

Set: tropomyosin binding
Interacting selectively and non-covalently with tropomyosin, a protein associated with actin filaments both in cytoplasm and, in association with troponin, in the thin filament of striated muscle. (Gene Ontology, GO_0005523)
Link: http://amigo.geneontology.org/amigo/term/GO:0005523
